# negative regulation of transcription regulatory region DNA binding

Organism: Sus scrofa
Source: Gene Ontology annotations
Aspect: biological process
Evidence codes: ISS sequence or structural similarity

Any process that stops, prevents or reduces the frequency, rate or extent of transcription regulatory region DNA binding.

Genes annotated directly (1):
- SOX11 (SRY-box transcription factor 11): involved in, ISS

Identifier: GO:2000678
Parent terms: is a negative regulation of DNA binding; is a regulation of transcription regulatory region DNA binding
